Organism: Homo sapiens
Source: miEAA, miRWalk GO mature

microRNAs (12):
hsa-let-7b-5p hsa-miR-124-3p hsa-miR-1296-5p hsa-miR-16-5p hsa-miR-24-3p hsa-miR-30a-5p hsa-miR-30c-5p hsa-miR-30e-3p hsa-miR-335-5p hsa-miR-423-5p hsa-miR-590-3p hsa-miR-877-3p

microRNA set: GO0010766 negative regulation of sodium ion transport
